Gene set: Pancreatic Stellate Cells
Species: Homo sapiens
Database: Enrichr library PanglaoDB Augmented 2021
Set type: marker genes of a cell type
Resource: https://panglaodb.se/

Genes (111):
- ACTA2 (actin alpha 2, smooth muscle)
- ADAMTS12 (ADAM metallopeptidase with thrombospondin type 1 motif 12)
- ADAMTS2 (ADAM metallopeptidase with thrombospondin type 1 motif 2)
- ADAMTS5 (ADAM metallopeptidase with thrombospondin type 1 motif 5)
- ADAMTSL1 (ADAMTS like 1)
- ADGRL4 (adhesion G protein-coupled receptor L4)
- ANGPTL2 (angiopoietin like 2)
- BGN (biglycan)
- C1QTNF1 (C1q and TNF related 1)
- C1QTNF5 (C1q and TNF related 5)
- C1R (complement C1r)
- C1S (complement C1s)
- CALD1 (caldesmon 1)
- CCDC80 (coiled-coil domain containing 80)
- CCN2 (cellular communication network factor 2)
- CD248 (CD248 molecule)
- CDH11 (cadherin 11)
- COL12A1 (collagen type XII alpha 1 chain)
- COL14A1 (collagen type XIV alpha 1 chain)
- COL15A1 (collagen type XV alpha 1 chain)
- COL16A1 (collagen type XVI alpha 1 chain)
- COL1A1 (collagen type I alpha 1 chain)
- COL1A2 (collagen type I alpha 2 chain)
- COL3A1 (collagen type III alpha 1 chain)
- COL4A1 (collagen type IV alpha 1 chain)
- COL4A2 (collagen type IV alpha 2 chain)
- COL5A1 (collagen type V alpha 1 chain)
- COL5A2 (collagen type V alpha 2 chain)
- COL6A1 (collagen type VI alpha 1 chain)
- COL6A2 (collagen type VI alpha 2 chain)
- COL6A3 (collagen type VI alpha 3 chain)
- COXFA4L2 (cytochrome c oxidase hypoxia associated subunit FA4L2)
- CRYAB (crystallin alpha B)
- CSPG4 (chondroitin sulfate proteoglycan 4)
- CXCL12 (C-X-C motif chemokine ligand 12)
- CYGB (cytoglobin)
- DCN (decorin)
- DDR2 (discoidin domain receptor tyrosine kinase 2)
- DKK3 (dickkopf Wnt signaling pathway inhibitor 3)
- DPT (dermatopontin)
- DYNLT1 (dynein light chain Tctex-type 1)
- EDNRA (endothelin receptor type A)
- EFEMP2 (EGF-like fibulin extracellular matrix protein 2)
- EHD2 (EH domain containing 2)
- EMILIN1 (elastin microfibril interfacer 1)
- FAP (fibroblast activation protein alpha)
- FBLN2 (fibulin 2)
- FBN1 (fibrillin 1)
- FBXL7 (F-box and leucine rich repeat protein 7)
- FIBIN (fin bud initiation factor homolog)
- FMOD (fibromodulin)
- FN1 (fibronectin 1)
- FNDC1 (fibronectin type III domain containing 1)
- FSTL1 (follistatin like 1)
- GEM (GTP binding protein overexpressed in skeletal muscle)
- GJA1 (gap junction protein alpha 1)
- HSPB6 (heat shock protein family B (small) member 6)
- HTRA1 (HtrA serine peptidase 1)
- HTRA3 (HtrA serine peptidase 3)
- IGFBP5 (insulin like growth factor binding protein 5)
- INHBA (inhibin subunit beta A)
- ISLR (immunoglobulin superfamily containing leucine rich repeat)
- KRT10 (keratin 10)
- LAMA2 (laminin subunit alpha 2)
- LAMA4 (laminin subunit alpha 4)
- LMOD1 (leiomodin 1)
- LOX (lysyl oxidase)
- LRRC15 (leucine rich repeat containing 15)
- LTBP2 (latent transforming growth factor beta binding protein 2)
- LUM (lumican)
- MEDAG (mesenteric estrogen dependent adipogenesis)
- MFAP4 (microfibril associated protein 4)
- MGP (matrix Gla protein)
- MMP11 (matrix metallopeptidase 11)
- MMP14 (matrix metallopeptidase 14)
- MMP2 (matrix metallopeptidase 2)
- MRGPRF (MAS related GPR family member F)
- MXRA5 (matrix remodeling associated 5)
- MXRA8 (matrix remodeling associated 8)
- MYL9 (myosin light chain 9)
- NID2 (nidogen 2)
- NNMT (nicotinamide N-methyltransferase)
- OLFML2B (olfactomedin like 2B)
- OLFML3 (olfactomedin like 3)
- PAMR1 (peptidase domain containing associated with muscle regeneration 1)
- PCDH18 (protocadherin 18)
- PCOLCE (procollagen C-endopeptidase enhancer)
- PDGFRA (platelet derived growth factor receptor alpha)
- PDGFRB (platelet derived growth factor receptor beta)
- PODN (podocan)
- POSTN (periostin)
- PRRX1 (paired related homeobox 1)
- RGS5 (regulator of G protein signaling 5)
- SFRP2 (secreted frizzled related protein 2)
- SNAI2 (snail family transcriptional repressor 2)
- SOD3 (superoxide dismutase 3)
- SPARC (secreted protein acidic and cysteine rich)
- SPON2 (spondin 2)
- SRPX (sushi repeat containing protein X-linked)
- SRPX2 (sushi repeat containing protein X-linked 2)
- SSC5D (scavenger receptor cysteine rich family member with 5 domains)
- SULF1 (sulfatase 1)
- TAGLN (transgelin)
- TGFB1 (transforming growth factor beta 1)
- THBS2 (thrombospondin 2)
- THY1 (Thy-1 cell surface antigen)
- TIMP1 (TIMP metallopeptidase inhibitor 1)
- TIMP3 (TIMP metallopeptidase inhibitor 3)
- TMEM47 (transmembrane protein 47)
- TNC (tenascin C)
- TNFAIP6 (TNF alpha induced protein 6)
